sensory perception of light stimulus (GO:0050953)
Danio rerio, FishEnrichr library GO Biological Process 2018

Set type: genes annotated to a Gene Ontology biological process

Genes (19):
arl6, arr3a, cep131, crx, cryaa, cx55, eys, grk7a, gucy2f, nphp3, nyx, pcdh19, pde6c, rb1, slc17a6b, tenm3, unc119a1, unc119b, ush1c
